NONHSAG053782
Homo sapiens, miEAA, NPInter mature

microRNAs (12):
hsa-miR-1197, hsa-miR-1249-3p, hsa-miR-127-5p, hsa-miR-182-3p, hsa-miR-188-3p, hsa-miR-212-5p, hsa-miR-369-3p, hsa-miR-499a-3p, hsa-miR-615-3p, hsa-miR-665, hsa-miR-6866-3p, hsa-miR-874-3p
